# TG(22:0/24:1(15Z)/22:5(7Z,10Z,13Z,16Z,19Z))

Organism: Homo sapiens
Source: Harmonizome dataset HMDB Metabolites of Enzymes
Set type: metabolite
Association: protein-metabolite associations by manual literature curation
Measurement: association by literature curation

Genes (34):
APOA1, APOA4, APOA5, APOB, APOC3, APOE, CD36, CEL, CES1, CETP, CPT1A, CPT1B, CPT2, DGAT1, DGAT2, LIPA, LIPC, LIPE, LIPF, LIPG, LPL, MGLL, MOGAT1, MOGAT2, MOGAT3,
MTTP, P4HB, PLB1, PNLIP, PNLIPRP1, PNLIPRP2, PNPLA3, PNPLA4, SLC27A1

Link: http://www.hmdb.ca/metabolites/HMDB46628
